# glyceryl-ether monooxygenase activity (GO:0050479)

Organism: Homo sapiens
Source: miEAA, GO Annotations indirect mature

microRNAs (22):
- hsa-miR-143-5p
- hsa-miR-1976
- hsa-miR-3145-5p
- hsa-miR-3680-5p
- hsa-miR-4279
- hsa-miR-4722-3p
- hsa-miR-4727-5p
- hsa-miR-483-3p
- hsa-miR-498-5p
- hsa-miR-5001-3p
- hsa-miR-520a-5p
- hsa-miR-525-5p
- hsa-miR-5698
- hsa-miR-6499-3p
- hsa-miR-6727-3p
- hsa-miR-6738-3p
- hsa-miR-6747-3p
- hsa-miR-6777-3p
- hsa-miR-6778-3p
- hsa-miR-6791-3p
- hsa-miR-6829-3p
- hsa-miR-6836-3p
